# GOBP_NEGATIVE_REGULATION_OF_TRANSLATIONAL_INITIATION

Organism: Homo sapiens
Source: MSigDB 2026.2.Hs, GO biological process

negative regulation of translational initiation

Members (28):
AGO2, EIF4E2, EIF2S1, ATF4, ZNF598, SYNCRIP, PAIP2B, GIGYF2, EIF3E, EIF4EBP2, FMR1, RBM4, GAPDH, EPRS1, HHEX, PAIP2, PML, GIGYF1, TPR, EIF2AK4, EIF2AK1, RPL13A, EIF2AK3, EIF4EBP1, LARP1,
C8orf88, EIF4EBP3, SCRIB

Exact source: GO:0045947
